Organism: Rattus norvegicus
Source: Gene Ontology annotations
Aspect: biological process
Evidence codes: IEA electronic annotation; IMP mutant phenotype; ISO sequence orthology

Genes annotated directly (5):
- Mcoln1 (mucolipin TRP cation channel 1): involved in, ISO
- Ryr2 (ryanodine receptor 2): involved in, IEA; ISO
- Atp2b1 (ATPase plasma membrane Ca2+ transporting 1): involved in, IMP PMID:9227424
- Atp2b4 (ATPase plasma membrane Ca2+ transporting 4): involved in, IMP PMID:9227424; IEA; ISO
- Slc8a1 (solute carrier family 8 member A1): involved in, ISO

GO term: calcium ion export
The directed movement of calcium ion out of a cell or organelle.
Identifier: GO:1901660
Parent terms: is a calcium ion transport
